PMC11311808__F2
Homo sapiens, Harmonizome dataset PFOCR Pathway Figure Associations 2024

Genetic and Signalling pathway dysregulation in AC (Pathway Figure Optical Character Recognition, )

Study: PMC11311808
Link: https://pfocr.wikipathways.org/figures/PMC11311808__F2.html
Set type: pathway
Association: protein-pathway associations extracted from figures in published literature
Measurement: association by literature curation

Genes (10):
- APC (APC regulator of Wnt signaling pathway)
- CTNNB1 (catenin beta 1)
- LATS1 (large tumor suppressor kinase 1)
- LATS2 (large tumor suppressor kinase 2)
- MST1 (macrophage stimulating 1)
- NF2 (NF2, moesin-ezrin-radixin like (MERLIN) tumor suppressor)
- SMAD2 (SMAD family member 2)
- SMAD3 (SMAD family member 3)
- SMAD4 (SMAD family member 4)
- SMAD7 (SMAD family member 7)
